Transcription factor: POU2F1 (POU class 2 homeobox 1)
Species: Homo sapiens
Database: ChEA3 tissue library, cervix
Content: genes co-expressed with the factor in samples of this tissue

Co-expressed genes (300):
RAD18, CEP152, CHD7, ACVR2B, MAGI3, OR11A1, KIF18A, SNAPC3, PDK1, RP11-241F15.3, PIAS2, PRSS48, LINC02898, PHC3, RP11-718B12.5, EPPIN, RP11-393I2.2, RPL7P14, ALMS1, TNRC6B, DENND4A, QSER1, NFIB, LCLAT1, PATJ,
ZNF587B, EDDM3CP, PPP1R9A, DYRK1A, DNAH11, RP11-216N14.7, RP11-325E14.5, FANCD2, ERI2, PTPN2P1, SPTLC3, RP11-252I14.2, ANKRD61, RP11-556O9.3, STARD9, RP11-553D4.2, RP11-82O19.2, CTD-2083E4.5, RP11-274J7.3, RP11-330C7.3, MBTD1, B3GAT1, EYS, RDH16, RNF168,
TTLL5, ZNF507, RP11-241F15.10, RP11-322D14.1, NANOGP5, CYP4A22, NBPF20, SFR1P1, SUMO2P14, SIAH3, QRSL1P3, MED13, NME9, ZNF514, PTK2, EMSY, SULT1C5P, BRIP1, FHIP1A, TICRR, AC026348.1, SF3A3P1, DDTL, RP11-162A12.3, TTF2,
RP11-247I13.6, TNPO1, RP5-916O11.3, MRTFB, SMC4, OR52T1P, AC021876.4, RP11-290L1.4, MCM8, IGF2BP3, HMGB1P23, TRIM33, NCAPG2, RP11-5N19.3, RP4-814D15.1, PATE4, OTULIN, SBNO1, MLLT10, SPDYE11, CTD-2146O16.1, RP11-188C12.2, RP3-466I7.1, U51561.1, MTND6P32,
ELK4, CENPP, DDX18P5, SPDYE8, PRR15L, DYNC2I1, EEF1B2P7, CEP126, RP4-800G7.3, CCNT1, RP11-417J1.3, KIF24, MMS22L, RP11-406H23.5, POTEC, PRR14L, SOCS7, TAS2R14, AL354822.1, POTEB, AC007256.5, PDE8B, RP11-767N6.2, RP11-144H23.2, VWDE,
ZYG11A, TIMM9P1, CTD-2012J19.1, CTC-463N11.1, PIK3C2A, RP11-365D23.4, PAWR, ARIH1, RP13-225O21.5, ICE2, RP11-453N18.1, RGR, GDAP2, RP11-107K17.2, RP11-775J23.2, RP11-8L18.2, OR2W6P, FANCB, RAD54L2, MZT1P1, ARK2C, STX19, NHLRC2, FTH1P25, RP1-145M24.1,
PRRC2C, ANKMY1, RP4-800M22.2, ASH1L, BRWD3, PLET1, RC3H1, NLK, ATP1B1P1, PHF3, IFT81, BBX, ERCC6, SPDYE16, RP11-411G7.2, BRWD1, NDUFAF6, RPL26P9, RP11-328C8.2, ZC3HAV1L, CHMP4BP1, RPL7P21, TTC17, KDM3B, CCDC169,
TCF20, REV1, CTB-2L9.1, TAF4B, NBPF19, TCP11L1, POLQ, AC069063.2, KMT2C, CEP192, RNF169, RP11-132J14.3, VPS26BP1, TAS2R30, ANKRD36, UBR5, SYNE2, OFD1P17, AC019070.1, UBN2, RP11-1060J15.3, UBAP2, AC139103.1, DELEC1, RP11-175P13.3,
YEATS2, NF1, GPR52, FOXK1, RP11-180P8.5, KLHL32, TNPO1P1, PHIP, MS4A5, RP11-603K19.1, TNKS2, AC004893.10, VPS13A, RTKN2, CHIAP2, COQ10BP2, AC023271.1, NRBF2P5, RP4-809F4.1, CBX5P1, PDZD8, PPIAP30, MTCL2, BRCA1, FBXL4,
RP11-203I2.2, REDIC1, ATAD2, LDHAL6CP, CCDC144BP, RP11-201O14.1, KIF25, PTPN14, DPY19L1P1, ASPM, RP11-1174L13.2, GCNT1P3, DNA2, PLEKHA8, TAS2R40, RNF113B, CENPI, ZNF37BP, KRT20, DGKH, RP11-74D7.1, ZNF780A, RP11-325E5.4, UBE2CP1, PDE7A,
SAMD12, TMEM182, ZBTB25, KCTD9P5, TARBP1, TMCO5A, RAB5CP1, AC083875.2, SPDYE9, ATP5PDP4, ZNF767P, SPIN2A, CXADR, DEFB122, SHPRH, TEX9, HELZ, SMAD2, RP11-762B21.5, SPICE1, FAM27E3, NPIPB9, CAV3, MGA, USP34,
HIGD1AP16, MAGI1, NPM1P26, PAN3, SHMT1P1, BNIP3P42, NBPF9, ANKHD1, TECRL, KICS2, RP11-268I9.1, CARMIL1, SYT15, FIRRM, RBM41, SDCBPP1, CTA-246H3.11, DPPA3, SH3GL1P1, HSPE1P28, WDR35, RP11-1070A24.1, RP11-90O23.1, RP11-308D16.1, XXBAC-B562F10.11
